Organism: Candida albicans SC5314
Source: Gene Ontology annotations
Aspect: biological process
Evidence codes: IEA electronic annotation

Genes annotated directly (1):
- CDC28 (cyclin-dependent serine/threonine-protein kinase): acts upstream of or within, IEA

GO term: response to mitotic G2 DNA damage checkpoint signaling
A process that occurs in response to signals generated as a result of mitotic G2/M transition DNA damage checkpoint signaling.
Identifier: GO:0072435
Synonyms: mitotic G2/M transition DNA damage checkpoint effector process; response to mitotic G2/M transition DNA damage checkpoint signaling; response to signal involved in mitotic G2/M transition DNA damage checkpoint
Parent terms: is a response to mitotic cell cycle checkpoint signaling; is a response to G2 DNA damage checkpoint signaling
